Organism: Homo sapiens
Source: DoRothEA, low-confidence levels D and E
Confidence scale: A (highest, curated) to E (lowest, predicted from motifs or co-expression)

Confidence E, positive mode of regulation (509):
ABCC10, ABCD4, ABHD17A, ACAP3, ACIN1, ACTR1B, ACTR2, ADAT3, AGAP6, AKAP17A, AKAP8L, AKT2, ALOX12, AMDHD2, AMH, ANAPC2, ANKHD1-EIF4EBP3, ANKLE1, ANKRD11, ANKRD13D, ANKRD52, ANKRD9, ANKS3, ANO8, ANTKMT,
AP2A2, AP3B1, AP3D1, AP5Z1, ARAP1, ARFGAP1, ARHGEF1, ARHGEF11, ARHGEF7, ARID3B, ARMC5, ARRDC1, ASB1, ASIC3, ASXL1, ATAD3B, ATG4B, ATN1, ATP13A1, ATP6V0A1, ATXN2L, ATXN7L2, AXIN1, BAX, BBS5,
BICRA, BRAT1, BRD1, BRD9, BRF1, BTBD2, C15orf40, C1orf35, CABIN1, CACTIN, CAMTA2, CAPN10, CATSPERH, CCDC25, CCNL2, CCNP, CD2BP2, CDAN1, CDC25B, CDK11A, CDK9, CELF1, CENPT, CFAP410, CHERP,
CHKB, CHMP1A, CIZ1, CLASRP, CLCN7, CLK2, CMTR1, CNOT3, COPS4, CPNE1, CPSF4, CPSF7, CRAMP1, CROCC, CRTC1, CRTC2, CSNK1D, CTBP1, CTC1, CTTN, CUL9, CXXC1, DCUN1D2, DDX39B, DDX51,
DEF8, DENND4B, DGAT1, DGCR8, DGKQ, DGKZ, DIDO1, DIP2A, DLG4, DMAP1, DNHD1, DNMT3A, DPH1, DPH7, DPP7, DRC3, DTX3, DVL1, DVL2, DVL3, E4F1, EBF4, EDC4, EGFL8, EGLN2,
EHMT1, ELMO3, EML3, ENGASE, ENTR1, EP400, ERCC3, ESRRA, ETFRF1, EXD3, EXOC3, FAM193B, FAM219A, FAM229A, FBRS, FBRSL1, FBXL12, FBXL19, FBXL6, FBXL8, FBXO44, FBXO46, FCHSD1, FEM1A, FHIP2B,
FIZ1, FLCN, GAK, GATD1, GGA1, GGA2, GGA3, GHITM, GIGYF1, GIT1, GMEB2, GNB3, GPAT4, GPR35, GPS2, GRIPAP1, GRK2, GTF3C1, GTPBP2, GTPBP3, GTPBP6, HAGHL, HDAC3, HDAC6, HDAC7,
HECTD3, HGS, HIC2, HIGD1A, HOOK2, HPS1, HSF1, HYI, IDUA, IFT140, IKBKG, ILKAP, INAFM1, ING5, INO80B, INPP5E, INPPL1, INTS1, INTS11, INTS15, IQCE, IRF2BP1, IRF3, ITFG1, KAT2A,
KAT8, KDM2A, KDM4B, KHNYN, KHSRP, KIFC2, KLC1, KLC2, KLHDC4, KMT2B, KMT5C, KRABD3, LAMA5, LDB1, LEMD2, LENG8, LIME1, LIN37, LMBR1L, LMF2, LRCH4, LRFN4, LRRC14, LTBP3, LTO1,
LUC7L, LY6G5B, LZTR1, LZTS2, MADD, MAEA, MAML1, MAN2A2, MAP2K7, MAP3K10, MAP4K2, MAPK8IP3, MAPKBP1, MAPRE3, MARK2, MAU2, MAZ, MBD1, MBD6, MCM3AP, MCRIP2, MED12, MED15, MEN1, METTL22,
MGAT4B, MIB2, MIER2, MIGA2, MINK1, MLLT6, MOGS, MOV10, MRNIP, MROH1, MRPL38, MTA1, MTG2, MTMR3, MXD3, MYL5, MYO9B, MZF1, NCKAP5L, NCOR2, NDOR1, NDST2, NELFA, NEURL4, NFRKB,
NISCH, NPEPL1, NPIPA3, NPIPB4, NRF1, NUBP2, NXF1, OGFR, P4HTM, PABPN1, PACS2, PARP10, PARP6, PBX2, PCGF3, PCNT, PCNX3, PDCD10, PELP1, PHF1, PHF12, PHRF1, PI4KB, PIAS4, PICK1,
PIDD1, PISD, PITPNM2, PKD1, PLCG1, PLEC, PLEKHJ1, PLXNA1, PLXNA3, PMPCA, PNPLA7, POFUT2, POLRMT, POM121, POM121C, POMT1, POU6F1, PPP1R12C, PPP1R26, PPP1R37, PPP1R9B, PPP6R2, PRDM15, PRKRIP1, PRPF31,
PRPF40B, PRR14, PRSS53, PTCD1, PTDSS2, PTPN23, PUSL1, RAB24, RAB2A, RAB40C, RABL6, RANBP10, RANBP3, RBM33, RBM5, RBM6, REPIN1, REXO1, RFNG, RGL2, RGS12, RHBDL1, RHOA, RHOF, RHOT2,
RING1, RIPOR1, RNASEH2C, RNF166, RNF215, RNF44, RNPS1, RUBCN, RXRB, SAFB, SAFB2, SART1, SAT2, SBF1, SCAF1, SCAMP4, SCRIB, SDHD, SDR39U1, SEC14L4, SEC31B, SEPTIN2, SETD1A, SF1, SF3A2,
SFSWAP, SGSM2, SH2B1, SIN3B, SIPA1, SIRT7, SLC26A11, SLC4A2, SLC75A1, SMG5, SMPD4, SNAPC4, SNRNP70, SOX12, SPACA6, SPG7, SPNS1, SPOUT1, SPSB3, SRCAP, SRRM2, SSBP4, STARD3, STAT6, STK11,
STK11IP, STK25, STK36, STRIP1, STRN4, SUGP1, SUGP2, SUPT5H, SYAP1, SYCE1L, SYNGAP1, SYVN1, TAF1C, TAOK2, TBC1D10B, TBC1D13, TBC1D20, TBCD, TBKBP1, TCF25, TCOF1, TEN1-CDK3, TENT4A, TEPSIN, TIMM44,
TJAP1, TMEM240, TMEM259, TMEM86B, TMEM94, TNK2, TNRC6A, TOR2A, TPCN1, TPRA1, TRABD, TRAPPC12, TRIM11, TRIM28, TRIM41, TRMT2A, TSC2, TSNARE1, TSPOAP1, TTC31, TUBGCP6, TYK2, U2AF2, UAP1L1, UBALD1,
UBAP1L, UBE2J2, UCKL1, UCN, UCP3, URGCP, USF2, USP19, USP20, USP21, VAMP7, VBP1, WBP1, WDR5, WDR6, WDR90, WRAP73, XRCC3, YDJC, YWHAB, YWHAQ, YWHAZ, ZBTB17, ZBTB40, ZBTB45,
ZC3H18, ZDHHC18, ZDHHC8, ZFAND2B, ZFTRAF1, ZFYVE27, ZGPAT, ZMIZ2, ZMYM3, ZNF202, ZNF276, ZNF282, ZNF335, ZNF358, ZNF384, ZNF414, ZNF444, ZNF496, ZNF512B, ZNF517, ZNF579, ZNF580, ZNF707, ZNF74, ZNF746,
ZNF76, ZNF775, ZNF783, ZNF784, ZNF787, ZNF837, ZNF862, ZNF865, ZSWIM8

Transcription factor: ZNF316 (zinc finger protein 316)
